Organism: Bos taurus
Source: Gene Ontology annotations
Aspect: molecular function
Evidence codes: IDA direct assay; IEA electronic annotation

Genes annotated directly (2):
- HMGB1 (high mobility group box 1): enables, IDA PMID:17417641
- TLR9 (toll like receptor 9): enables, IDA PMID:25686612; IEA

Genes annotated directly: enables, IEA (6):
- TLR8 (toll like receptor 8)
- TLR7 (toll like receptor 7)
- KMT2A (lysine methyltransferase 2A)
- CXXC1 (CXXC finger protein 1)
- KDM2A (lysine demethylase 2A)
- KMT2B (lysine methyltransferase 2B)

GO term: unmethylated CpG binding
Binding to uan nmethylated CpG motif. Unmethylated CpG dinucleotides are often associated with gene promoters.
Identifier: GO:0045322
Parent terms: is a sequence-specific DNA binding
